Organism: Drosophila melanogaster
Source: FlyBase phenotype annotations (phenotypic class, or the anatomical structure affected)

Genes whose perturbation gives this phenotype (1):
- spdo (sanpodo): spdo<K433> PMID:9550717; spdo<G104> PMID:9550717

Phenotype: abdominal 6 basiconical sensillum dbd
